Organism: Rattus norvegicus
Source: miRDB v6.0
Method: targets predicted by MirTarget, scored from 50 to 100; a score above 80 is most likely real

Predicted targets, score 80 to 90 (3):
Alkal1, Chst12, Entpd1

microRNA: rno-miR-376a-3p
